Organism: Rattus norvegicus
Source: Rat Genome Database disease ontology annotations
Evidence codes: ISO sequence orthology; ISS sequence or structural similarity

Genes annotated directly (4):
- Mecp2 (methyl CpG binding protein 2): ISO from ClinVar PMID:25741868
- Atp6v1a (ATPase H+ transporting V1 subunit A): ISO from ClinVar PMID:25741868
- Cdkl5 (cyclin-dependent kinase-like 5): ISO from CTD; ISO from OMIM; ISO from ClinVar PMID:16199547; 2 more | severity, ISO PMID:22678952
- Snap25 (synaptosome associated protein 25): ISO from ClinVar PMID:25741868

Disease: developmental and epileptic encephalopathy 2
A developmental and epileptic encephalopathy characterized by X-linked dominant inheritance of seizure onset in the first months of life, intellectual disability, and poor motor control that has material basis in mutation in the CDKL5 gene on chromosome Xp22.
Identifier: DOID:0080467
Synonyms: atypical Rett Syndrome, CDKL5-related; CDKL5-RELATED DISORDER; DEE2; early infantile epileptic encephalopathy 2; EIEE2; ISSX2
Parent terms: is a early infantile epileptic encephalopathy; is a X-linked dominant disease; is a developmental and epileptic encephalopathy; is a Rett syndrome
